Organism: Homo sapiens
Source: Harmonizome dataset Rummagene Transcription Factor Associations 2026
Set type: transcription factor
Association: gene-transcription factor associations from automated text-mining of biomedical literature
Measurement: association by text-mining

Genes (219):
SH3GL2, SLC30A1, SLC6A17, NTM, TMEFF2, FRMPD4, MAP4K3, PRR16, SYNJ1, DRGX, NRIP1, RAB27B, ZNF521, SOX5, ANO3, MAPK4, SHISA9, PTPRF, MTUS2, EZR, RBMS1, PDE9A, RABGAP1L, SLC6A11, TSHZ3,
ARID3B, GRIK2, HMCN2, EFNA3, PARD3, OTOF, CDH13, PSAP, LTBP1, LDLR, STXBP5, DPYD, SLC35F4, RAPGEF2, HCN1, HSPA13, SORCS1, SERPINI1, SLC22A17, LUZP2, PLCXD2, RALYL, NEDD4, EBF2, TENM4,
CNTN4, ACVR2A, UNC80, SLC24A4, SYT10, CPPED1, HELB, MYO16, SYNPR, NTRK3, SYNDIG1, SEMA3C, MAML3, SEMA6A, CDH3, SNX9, APP, CDH8, ADCYAP1, SORBS2, LAMA1, GRXCR2, TXK, ITSN1, SIPA1L2,
GRID1, NELL2, PTCHD4, AFAP1, PGM2, WDR49, GNAL, PHACTR1, TSPAN5, MIGA1, GNG4, PLD5, SRRM4, KCNH8, VAV2, CNR1, ANKFY1, ARHGEF9, NIN, NIPAL2, GSTO2, LDB2, COL14A1, VPS50, CACNA1E,
NR3C1, MAML2, TMCC3, ADARB2, COL11A1, TMEM132C, SAMD3, PREX2, PTPRD, CNTN3, SYTL2, B3GALT5, APPL2, PLXNC1, DOCK8, TNKS, EDIL3, VWA3A, FHOD3, ST8SIA1, PRKD1, KAZN, CA10, KCNAB1, RCAN2,
RECK, ARHGAP26, CTNNA2, AR, PLD1, PENK, FST, SERPING1, TNR, NEDD4L, SORCS3, KCNJ6, DAPK1, TNFRSF19, ZNF618, ATP6AP1, TRPS1, ATP8B4, EXOC4, ITGA9, TSPAN15, CPNE4, SEMA3D, SCN11A, KLHL29,
FRS2, DSCAM, TEC, INPP4B, SST, FRZB, SHISA6, CALD1, GMDS, SLC17A6, ITGA4, NPY1R, DMD, ROBO1, VSTM2L, RFC3, SLC24A2, GRID2, BAALC, SMYD2, CALB1, PTN, HOMER1, PRICKLE2, MEIS1,
BRINP1, RAVER2, KCNMB4, LMX1B, CCDC149, MALRD1, ALDH1L2, PCSK2, GRB14, RORA, DNAAF9, SERINC1, ROR2, ARHGAP6, TCF12, KHDRBS3, KHDRBS2, FBN1, SPOCK1, EPHB1, RNF144B, ROBO2, ADCY5, CACNA2D1, KCNK10,
PLEKHA5, CLSTN2, MEF2C, CBLN2, CAMKMT, TMEM163, CACNB2, IGFBP2, UBR3, CELF2, ADAMTS5, NRP1, ZNF536, MKNK1, KIAA1958, STUM, DENND2C, PLXNA4, GRIN1

Gene list: PMC11801220-NIHMS2038999-supplement-15.xlsx-Inh-MEF2C-gene_MEF2C
Study: PMC11801220
